NR3C1
Homo sapiens, Harmonizome dataset JASPAR Predicted Transcription Factor Targets

nuclear receptor subfamily 3, group C, member 1 (glucocorticoid receptor). This gene encodes glucocorticoid receptor, which can function both as a transcription factor that binds to glucocorticoid response elements in the promoters of glucocorticoid responsive genes to activate their transcription, and as a regulator of other transcription factors. This receptor is typically found in the cytoplasm, but upon ligand binding, is transported into the nucleus. It is involved in inflammatory responses, cellular proliferation, and differentiation in target tissues. Mutations in this gene are associated with generalized glucocorticoid resistance. Alternative splicing of this gene results in transcript variants encoding either the same or different isoforms. Additional isoforms resulting from the use of alternate in-frame translation initiation sites have also been described, and shown to be functional, displaying diverse cytoplasm-to-nucleus trafficking patterns and distinct transcriptional activities (PMID:15866175). [provided by RefSeq, Feb 2011] (NCBI Entrez Gene Database, 2908)

Link: http://www.ncbi.nlm.nih.gov/gene/2908
Set type: transcription factor
Association: target gene-transcription factor associations predicted using known transcription factor binding site motifs
Measurement: association by computational motif search

Genes (1217):
A4GALT, AADACL2, ABCA17P, ABHD10, ABI1, ABLIM1, ABRA, ACACA, ACADM, ACADVL, ACER3, ACIN1, ACKR5, ACP3, ACSL4, ACTG2, ACTL7A, ACTL7B, ADAM1A, ADAM20, ADAM21, ADCYAP1R1, ADH1A, ADORA3, ADTRP,
AFG1L, AGBL3, AHSG, AIF1, AKAP6, AKR1B1, AKR1C3, AKR1C4, ALDH8A1, ALOX12B, AMER3, AMHR2, AMOT, AMOTL1, AMY2A, ANGEL2, ANGPTL4, ANK2, ANK3, ANKEF1, ANKRA2, ANKRD29, ANKRD52, ANKUB1, ANXA1,
AP1G1, AP3B2, APCDD1, APOBEC1, APOH, APPL1, AQP2, AQP3, AQP7, AREL1, ARHGEF28, ARHGEF6, ARID3B, ARID3C, ARMC1, ARMCX3, ARNT, ARPP19, ARPP21, ARSA, ASAP3, ASB12, ASB3, ASH1L, ASNSD1,
ASPRV1, ASPSCR1, ASTN1, ATP10A, ATP10B, ATP1A1, ATP2B4, ATP5F1E, ATP6V0A1, ATP6V1B2, ATP9B, AUTS2, AWAT1, AXDND1, AZI2, B4GALNT4, BCAT1, BCL2A1, BCL6, BEX2, BIRC6, BLK, BMERB1, BRF1, BTC,
C10orf120, C10orf62, C11orf86, C12orf43, C14orf119, C16orf90, C16orf96, C19orf18, C19orf47, C1orf105, C1orf185, C1orf87, C1QA, C1QTNF7, C1QTNF9, C1R, C1S, C20orf141, C2CD4A, C3orf38, C3orf80, C7orf57, CABIN1, CABS1, CACNB1,
CAD, CADM2, CALHM1, CALR3, CAPN15, CAPN3, CASP1, CASP4, CASP8, CATSPERB, CCDC136, CCDC15, CCDC191, CCDC25, CCDC30, CCDC73, CCL21, CCN2, CCP110, CCR1, CCR2, CCR9, CCZ1, CD160, CD200R1L,
CD207, CD22, CD300A, CD33, CD36, CD38, CD3D, CD3G, CD4, CD48, CD63, CD69, CD80, CDC50B, CDH17, CDHR3, CDIPT, CDK17, CDKAL1, CDON, CDX4, CDYL, CEACAM1, CEACAM5, CELF4,
CEP15, CEP164, CEP78, CES1, CFAP100, CFAP126, CFAP43, CFAP74, CFAP77, CFD, CHD9, CHDH, CHGB, CHML, CHMP2B, CHP2, CHST14, CHST2, CHST4, CIB3, CLCA2, CLCN3, CLCN4, CLDN17, CLDN2,
CLDN5, CLDND2, CLEC16A, CLEC4D, CLIP4, CLK2, CLNK, CLTC, CLTRN, CLVS2, CMA1, CMAHP, CMBL, CMKLR1, CNGA1, CNTN3, CNTN4, COA7, COG7, COIL, COL6A5, COL8A2, COLGALT2, COPB1, COQ8A,
CP, CPA3, CPB1, CPED1, CPVL, CR2, CREB3L1, CREG1, CRH, CRISP1, CRISP3, CRTAM, CRX, CSN1S1, CSN1S2BP, CSPG5, CSRNP3, CST5, CSTA, CTC1, CTNNBIP1, CTRB1, CTSK, CTSZ, CWC25,
CWF19L2, CXorf66, CYB5R4, CYP1A2, CYP21A2, CYP2C8, CYP2C9, CYP2F1, CYP2J2, CYP3A5, CYP4A11, CYSLTR2, CYTH1, DAPK1, DAZAP1, DCUN1D5, DDC, DDI1, DDO, DDX18, DEFA3, DEFA6, DEFB113, DEFB114, DEFB126,
DEFB4A, DEMA1, DENND10, DERL1, DEXI, DFFA, DHX16, DIO2, DIP2B, DISP2, DLG3, DLG5, DLGAP1, DNAAF3, DNAH7, DNAJB7, DNAJC12, DNAJC19, DNAJC5B, DND1, DNTTIP2, DOCK5, DOK2, DPH3, DPPA5,
DPY30, DPYD, DRAM2, DTNA, DTX3L, DYNC1I2, DYNC2LI1, DYSF, ECE2, ECT2L, EDAR, EFCAB9, EIF3L, EIF5A2, ELMOD1, ELN, ELP6, EMC4, EMD, EPG5, EPPIN, EPS15, EPYC, ERBB2, ERLEC1,
ERMARD, ERP44, ERV3-1, ESCO2, ESS2, ETFA, EVL, EVX1, EXOC1, EXOC3L4, EXOC4, EXOSC4, F13A1, F2, FABP2, FABP6, FAM110C, FAM120C, FAM124B, FAM135B, FAM161A, FAM193A, FAM229B, FAM3B, FAM47E,
FAM53B, FANCG, FAP, FASLG, FASTKD2, FBLN2, FBLN5, FCAMR, FCER1A, FCGR2B, FCGRT, FDFT1, FEN1, FERD3L, FERMT3, FGD3, FGF14, FGFBP3, FHIP1A, FHL5, FILIP1, FIMP1, FLG2, FMO4, FPR2,
FRMD7, FSTL4, FTO, FTSJ3, FUNDC1, FZD6, G6PD, GAB3, GABARAPL1, GABBR1, GABRB1, GABRP, GALNT13, GALNT2, GALNT5, GALNT6, GAPT, GATAD2B, GBF1, GBP1, GBP5, GCDH, GDF2, GDPD4, GFI1B,
GGCT, GHR, GIMAP3P, GIMAP7, GIP, GJA8, GKN1, GLMN, GLYATL3, GLYCAM1, GM2A, GNAL, GNAS, GNGT1, GOLGB1, GOLT1A, GP1BA, GPNMB, GPR142, GPR151, GPR174, GPR82, GPX5, GREB1, GRHL2,
GRIPAP1, GRM1, GRXCR2, GSTA2, GSTM4, GTF2E1, GTF3C6, GTPBP6, GUF1, GULP1, GUSB, GXYLT2, GZMK, H1-1, H1-3, H1-7, H2AB1, H2AC4, H2BC14, H2BC4, H2BW2, H3C1, H4C4, HAAO, HADH,
HAVCR1, HBE1, HBG2, HCLS1, HDAC7, HDGFL1, HEPACAM2, HEXD, HILPDA, HLA-DRA, HLA-DRB5, HMBS, HMGB1P1, HMGCLL1, HMOX1, HMOX2, HNRNPF, HOXB3, HOXC4, HOXD13, HSD17B7, HSPA1A, HSPH1, HTATIP2, HTR2B,
HYAL4, ICA1L, ICMT, ICOSLG, IFI16, IFI44, IFI44L, IFIT1, IFITM3, IFNA4, IFNA7, IFNB1, IL10, IL17A, IL18, IL18R1, IL1A, IL36RN, IL5RA, IL9R, INPP4B, INPP5J, INSIG2, INSL6, INTS4,
IPCEF1, ISG20, ISL1, ISX, ITGA1, ITGAL, ITIH2, IZUMO1, IZUMO3, JADE1, JAML, KANK1, KAT2B, KATNAL2, KBTBD7, KCNC2, KCNIP4, KCNJ1, KCNJ6, KCNK13, KCNK15, KCNMB2, KCTD1, KCTD14, KDM5D,
KHDC1L, KHDC3L, KIAA0040, KIF16B, KIF3B, KIR3DL2, KLF1, KLF6, KLHL23, KLHL35, KLHL42, KLHL7, KLHL9, KLRA1P, KLRD1, KLRG2, KNG1, KPNA7, KPRP, KRT2, KRT31, KRT35, KRT36, KRT39, KRT40,
KRT77, KRT83, KRTAP15-1, KRTAP20-2, KRTAP27-1, KRTAP4-4, KRTAP4-6, KRTAP4-9, KRTAP5-4, KRTAP5-5, KRTAP8-1, KTN1, LAMP3, LARS1, LCE1D, LCE3C, LCN12, LCN6, LCOR, LDHD, LEP, LGALS8, LGSN, LHX9, LILRA5,
LIMS1, LIN28A, LINGO2, LIPC, LIPI, LIPK, LNPK, LOC100130705, LOC101928761, LOC728392, LPP, LRIF1, LRRC1, LRRC36, LRRC72, LRRC8B, LSM2, LSM5, LTC4S, LY6K, LY9, LYSET, MAGIX, MAOB, MAP2K6,
MAP3K13, MAP3K19, MAPK13, MARCO, MBD1, MBOAT1, MCF2, MCIDAS, MCM10, MCMBP, MCU, MDC1, MED12, MEIS2, METTL17, METTL27, MFAP3L, MGA, MGAT1, MITD1, MKLN1, MKNK1, MKS1, MLIP, MLLT10,
MMGT1, MMP3, MOGAT2, MORC1, MPV17, MRGPRG, MROH9, MRPL16, MRPL33, MRPL51, MRPL54, MRPS23, MS4A5, MSANTD4, MSR1, MSRB2, MTCP1, MTERF1, MTHFS, MUL1, MYADML2, MYBPC1, MYBPC3, MYH1, MYL11,
MYLK, MYO19, MYO1E, MYO1F, MYOC, MYT1, NAA38, NACA, NAGS, NARF, NARS1, NAT2, NAT9, NAXD, NCAM1, NCCRP1, NCF2, NCKAP1L, NCKAP5L, NCOA7, NDC1, NDFIP2, NDUFA5, NDUFB6, NECTIN4,
NEDD9, NEK3, NEUROD4, NFAT5, NHSL1, NIPSNAP3A, NLGN1, NLRC4, NLRP6, NLRX1, NMT1, NOP58, NOS1AP, NOXRED1, NPR3, NUDC, NUDT16, NXF3, NXNL2, OC90, ODAM, ODF2, OGFOD3, OIT3, OLFML2A,
OMA1, OPCML, OPTC, OR10A6, OR10G3, OR10G4, OR10H5, OR10S1, OR10V1, OR11L1, OR1A1, OR1D2, OR1N2, OR2A5, OR2F2, OR2V1, OR2W1, OR3A3, OR4B1, OR4C46, OR4D2, OR4N2, OR51A7, OR51E1, OR51T1,
OR52B4, OR52E2, OR52E4, OR52E8, OR52N1, OR52N4, OR5A1, OR5AK2, OR5AN1, OR5B12, OR5D18, OR5K2, OR5K3, OR5M1, OR5P3, OR5T2, OR6C3, OR6C65, OR6C75, OR6Y1, OR7D4, OR8A1, OR8B4, OR8B8, OR8D4,
OR8G2P, OR8K1, OR9G4, ORM1, OSBPL3, OSCAR, OSGIN2, OTULINL, OVOS2P, OXNAD1, OXR1, P2RX1, P2RY4, PABPC1L, PAK3, PARP14, PATE1, PATE2, PATE4, PAX8, PBLD, PCBD2, PCBP2, PCDHA9, PCDHB10,
PCDHB15, PCDHB16, PCDHB4, PCDHB6, PCDHB9, PCDHGA1, PCDHGA9, PCDHGB3, PCDHGB4, PDCD1LG2, PDCL, PDCL2, PDE1C, PDE2A, PDGFB, PDGFC, PDXP, PDZD9, PDZRN4, PEAR1, PEX14, PGA5, PGAM2, PGK2, PGLYRP3,
PHGDH, PHRF1, PHYHIPL, PI4KA, PIGU, PITX3, PJA1, PKD1L3, PKDREJ, PKIB, PKLR, PLA2G12A, PLA2G12B, PLA2G2A, PLD3, PLD5, PLEKHF2, PLEKHG1, PLEKHS1, PLGRKT, PLPP7, PLS3, PLSCR2, PLXNA2, PNN,
PNOC, PNP, POGLUT3, POLB, POLR2I, POLRMT, POMC, POMGNT1, POR, PP2D1, PPIL4, PPIL6, PPIP5K1, PPP1R12A, PPP1R17, PPP1R3B, PPP1R3E, PPP2CB, PPP2R2A, PPP2R2B, PPP2R3C, PRAMEF8, PRB1, PRH1, PRICKLE2,
PRICKLE3, PRKACB, PRKAR1B, PRKD3, PRKRIP1, PROC, PRPF38A, PRPS1L1, PRR13, PRR23A, PRRG1, PRSS16, PRSS54, PSCA, PSD3, PSMB1, PSMB5, PSMB7, PSMD10, PTK2B, PTPRD, PTPRJ, PTPRO, PTRH2, PTTG1,
PTX4, PWP2, PYY, PZP, QSOX2, RAB11FIP3, RAB17, RAB29, RAB39A, RAB3GAP1, RAB8B, RABGEF1, RABGGTA, RAD54L2, RAI1, RALYL, RARA, RASAL1, RBM12B, RBM47, RBMS2, RBP1, RCAN2, RECQL5, REG1A,
REG3A, RERGL, RETNLB, RFPL3S, RFPL4B, RFT1, RFX6, RGL2, RGS3, RHBDL2, RHBG, RHEB, RIIAD1, RIPOR2, RMDN1, RNF13, RNF157, RNF220, RNF8, ROBO4, ROMO1, ROS1, RPE65, RPF1, RPF2,
RPGRIP1, RPL17, RPL3L, RPL6, RPL7A, RPL9, RPRM, RPS5, RPS6KL1, RPUSD3, RRAGB, RRP15, RS1, RSPH14, RSPH4A, RTN1, RUSC2, S100Z, SAA3P, SACK1B, SAG, SALL2, SAMD7, SAMD9L, SAR1B,
SAT1, SAT2, SATL1, SCARB2, SCGB3A1, SCGB3A2, SCN10A, SCN11A, SCN9A, SCP2, SCUBE2, SDR16C6P, SEC16B, SEC24D, SELL, SEMA3A, SENP2, SENP7, SEPHS1, SERP1, SERPINA10, SERPINB11, SERPINB3, SETDB1, SETMAR,
SFXN4, SGK3, SH2D1A, SH3BP2, SH3GLB2, SHE, SIRPB1, SKA1, SKAP2, SLC10A3, SLC12A1, SLC12A4, SLC14A2, SLC15A2, SLC15A4, SLC18B1, SLC22A8, SLC24A3, SLC24A4, SLC25A19, SLC25A21, SLC26A2, SLC27A5, SLC28A3, SLC2A5,
SLC30A2, SLC30A5, SLC35D2, SLC35F4, SLC35G6, SLC40A1, SLC45A2, SLC45A4, SLC46A3, SLC4A1, SLC4A8, SLC5A11, SLC5A12, SLC5A2, SLC67A1, SLC68A1, SLC6A2, SLC7A8, SLC7A9, SLC9A4, SLCO3A1, SLFN14, SMARCAD1, SMCP, SMPDL3B,
SMR3A, SNAP23, SNF8, SNRPN, SNTB1, SNW1, SNX10, SNX20, SNX22, SNX29, SNX32, SNX8, SOWAHA, SP140, SPACA6, SPARC, SPATA7, SPCS3, SPESP1, SPINT3, SPP1, SPPL2A, SPRR1A, SPRR1B, SPRR2D,
SRARP, SRFBP1, SRPK1, SSB, SSTR2, STEAP4, STOX2, STRA6, STRN4, STX7, SUCLG1, SUGCT, SUGP1, SULT1C2, SULT2A1, SUN2, SUSD6, SYTL2, SYTL3, SYTL5, TAAR5, TAAR6, TACC3, TAF5, TAL1,
TAOK1, TAS2R3, TASL, TBC1D8, TBX1, TC2N, TCEAL8, TET1, TEX38, TEX55, TFPT, TGFA, TGS1, THEM4, THRSP, TIAM2, TIGD3, TIGD4, TIGIT, TIMP3, TKT, TLR4, TLR6, TMC5, TMEM107,
TMEM128, TMEM164, TMEM170B, TMEM220, TMEM232, TMEM238, TMEM258, TMEM263, TMEM278, TMEM33, TMEM35A, TMEM40, TMEM50A, TMPRSS5, TMT1B, TNFSF12, TNIK, TNK2, TNNI3K, TNXB, TOMM20L, TOMM7, TOPAZ1, TP53INP1, TPM3,
TRA2B, TRABD2B, TRAPPC3, TRARG1, TRDN, TREML4, TRERF1, TRHDE, TRIM25, TRIM32, TRIM36, TRIM5, TRIM54, TRIM69, TRMT61A, TRPC2, TSGA13, TSPAN15, TSPAN6, TSPAN8, TSSK4, TTC36, TUBB, TXK, TYMS,
UBA3, UBAP1, UBASH3A, UBE2E1, UBXN6, UCN3, UGT1A3, UGT1A5, UGT1A6, UGT2A1, UGT2B17, UGT2B28, UGT2B7, UGT3A1, UGT3A2, UPK1A, UPP2, UPRT, URAD, USP18, USP26, USP4, UTS2R, VASH2, VAT1L,
VAV3, VN1R2, VNN1, VNN3P, VWDE, WDR18, WDR53, WDR76, WIF1, WIPF2, WIPI2, XAB2, ZBTB7C, ZC3H13, ZC3HC1, ZDHHC23, ZFP30, ZIC3, ZMAT4, ZNF217, ZNF292, ZNF354B, ZNF394, ZNF420, ZNF43,
ZNF442, ZNF462, ZNF512, ZNF558, ZNF559-ZNF177, ZNF595, ZNF605, ZNF655, ZNF688, ZNF705A, ZNF768, ZNF790, ZNF791, ZNF799, ZRSR2, ZSCAN12, ZSCAN26
